HAS2
Homo sapiens, Harmonizome dataset Pathway Commons Protein-Protein Interactions

hyaluronan synthase 2. Hyaluronan or hyaluronic acid (HA) is a high molecular weight unbranched polysaccharide synthesized by a wide variety of organisms from bacteria to mammals, and is a constituent of the extracellular matrix. It consists of alternating glucuronic acid and N-acetylglucosamine residues that are linked by beta-1-3 and beta-1-4 glycosidic bonds. HA is synthesized by membrane-bound synthase at the inner surface of the plasma membrane, and the chains are extruded through pore-like structures into the extracellular space. It serves a variety of functions, including space filling, lubrication of joints, and provision of a matrix through which cells can migrate. HA is actively produced during wound healing and tissue repair to provide a framework for ingrowth of blood vessels and fibroblasts. Changes in the serum concentration of HA are associated with inflammatory and degenerative arthropathies such as rheumatoid arthritis. In addition, the interaction of HA with the leukocyte receptor CD44 is important in tissue-specific homing by leukocytes, and overexpression of HA receptors has been correlated with tumor metastasis. HAS2 is a member of the newly identified vertebrate gene family encoding putative hyaluronan synthases, and its amino acid sequence shows significant homology to glycosaminoglycan synthetase (DG42) from Xenopus laevis, and human and murine hyaluronan synthase 1. [provided by RefSeq, Jul 2008] (NCBI Entrez Gene Database, 3037)

Link: http://www.ncbi.nlm.nih.gov/gene/3037
Set type: interacting protein
Association: protein-protein associations from low-throughput or high-throughput protein-protein interaction data
Measurement: association by data aggregation

Genes (3):
HAS3 PRKAA2 UBC
